microRNA set: mir-324
Organism: Sus scrofa
Source: miEAA, miRBase Family precursor

microRNAs (1):
- ssc-mir-324
